Disease: Leber congenital amaurosis 2
Species: Xenopus tropicalis
Database: Alliance of Genome Resources disease annotations
Description: A Leber congenital amaurosis that is characterized by night blindness, some transient improvement in vision, and eventual progressive visual loss and has material basis in mutation in the RPE65 gene on chromosome 1.
Identifier: DOID:0110016
Synonyms: amaurosis congenita of Leber II; EARLY-ONSET RETINAL DYSTROPHY; LCA2; Leber congenital amaurosis type 2; Leber congenital amaurosis type II
Parent terms: is a autosomal recessive disease; is a Leber congenital amaurosis
Evidence codes: IEA electronic annotation

Associated genes (1):
- rpe65 (retinal pigment epithelium-specific protein 65kDa): implicated via orthology, IEA based on RPE65 (Hsa), Rpe65 (Mmu)
